ZNF789 (zinc finger protein 789)
Homo sapiens, ChEA3 tissue library, hematopoietic

Content: genes co-expressed with the factor in samples of this tissue

Co-expressed genes (300):
TBC1D3P4, ZYG11A, IGKV2D-38, RP11-576N17.6, TRBV15, ZNF350, AP002414.1, ICA1L, MKNK2P1, PRPF39, RP11-288D15.1, DISP2, LASP1NB, ELAPOR1, AP000304.12, SAMD5, SULT1C5P, KATNBL1P6, GALR1, RP11-346I3.2, EPHA4, CDC20B, PRKN, LCK, CTD-2550O8.5,
OR7D2, RP11-804M7.1, NOL12, GGT6, TPTE2P2, TYRO3, TSLIG3C, TBP, FAAP24, GLUD1P3, USHBP1, ZNF490, CATIP, CATSPERB, RP11-333E13.4, RP11-44F14.1, PDE4C, RAB42, RAD51C, MYH7B, AGBL1, ARHGEF4, ASB18, GHR, TRIM16L,
MAS1, SLC28A2, YWHAQP5, PAICSP3, TMEM130, TCF23, TMC7, FFAR2, ANKS3, RP11-390M11.1, C6orf141, ECHDC2, TLCD2, SLC29A4, ZNF556, HNRNPA3P6, TINAGL1, TTC22, BNIP3P28, CIBAR1P2, LRRC74BNL, DACT3, CRIPTOP4, NDP, UBE2V1P5,
SLC30A2, ANAPC1P1, RP11-15G8.1, RPS3AP6, MT1P1, RP11-441G8.1, RBFOX3, GCNT1P2, SDCBP2P1, APOC1P1, TTC39B, FUT2, TTYH1, MOGAT3, CTC-543D15.1, STAC2, RP11-14I2.2, DCAF13P2, AC008264.4, RORB, HINFP, KRT8P30, AC073065.3, HTR6, PSD4,
POMT2, DENND2A, CCDC142, DNAL1, TMPRSS11BNL, ACOXL, HAP1, SULT2A1, LGI1, RP11-944L7.6, WTIP, DRAXIN, CYP2B7P, OR51H1, VSIG1, AC108938.5, PDYN, FBXO48, ZNF738, CAMK2B, RP5-1052M9.1, ADAM29, SCIN, CA6, FBXL8,
SYNPO2L, CA5A, SLC25A16, RPLP0P2, TSPAN10, URAHP, NDE1P2, TFAP4, AL354828.2, PFN1P6, KRASP1, FER1L4, MCMDC2, CTD-2384B9.1, METTL2B, RP11-382D8.5, RP11-528M18.3, GS1-309P15.3, RP11-369J21.11, RPL36AP51, RP11-1315F8.2, MCF2L2, MEMO1P5, GS1-383H3.6, MTND3P20,
ACOT11, RPS20P23, C5AR2, A1BG, DLX6, POLR3E, TMSB4XP2, PRR19, MS4A10, AWAT2, MTND1P18, RP4-743O11.1, ABCB5, DDX50P1, IL23R, GALNT16, OFD1P1Y, CYP3A43, RP11-77B22.1, FMN2, RP11-678G14.5, RPSAP27, RPS6P20, PLA2G4C, SLITRK2,
RP11-38O14.5, CDON, ATP6AP1L, HRG, TCTN2, PDLIM3, ABCD1P2, AC010141.4, TMEM40, PIGR, RPL14P3, GLB1L3, RP11-760D2.7, BMP7, DNAJC18, CFL1P6, SLC25A45, CTC-344H19.6, SSTR2, RPL23AP83, RP11-492D6.3, LEP, RP11-74M13.5, PCDHB1, AC156455.2,
SOWAHC, CHST6, RP11-1281K21.2, HSPA4L, PLPP2, FBXO27, GDF5, HACE1, RP11-820K3.3, COL9A1, RP11-616L12.4, RP11-2I17.1, RP1-34L19.1, FRMPD1, RP11-347C12.3, PRR27, EFCAB9, CHRNA5, ODAPH, SLC27A1, SLC60A2, PCDHA5, CCDC27, GTF2IRD2, CA14,
KIRREL3, RP11-307A17.2, LRRIQ1, MAGEA10, CCNB3P1, IGHVII-23-1, BCL2L15, STKLD1, RP5-1174J21.1, AS3MT, ZDHHC8BP, STMND1, SFTA2, PCDH11Y, SLC47A1, CMB9-22P13.1, AC073657.1, PAK3, ZNF382, RP11-339B9.1, KLHL35, OR10G3, HAMP, RP11-169L17.3, NOVA1,
TNNT2, LRFN1, UEVLD, KCTD19, AL354828.1, TRPM4, RP11-367G18.2, MYT1L, ACBD7, CHST5, RP4-775C13.1, AC009967.3, ZBTB8B, SLC1A2, GRK7, FAM227A, AC110926.4, PDZD7, TMEM68, C3orf70, Z97634.3, SPATA21, OR51A7, FLT3LG, OR2AH1P,
ZFP14, NPFFR1, CHORDC2P, RP11-762H8.2, MTCO2P4, KRTAP13-3, RPL5P20, ST8SIA1, MTND4P5, POLG2, RP1L1, ZNF785, CTRC, SLC7A14, TMC4, MOBP, DNAH7, ZNF843, PSMC1P2, RP11-372K20.1, GABRB1, ZNF835, PDZD2, PEX26, PTK6
